Organism: Mus musculus
Source: Gene Ontology annotations
Aspect: molecular function
Evidence codes: IBA biological aspect of ancestor; IDA direct assay; IEA electronic annotation; IMP mutant phenotype; ISO sequence orthology; ISS sequence or structural similarity; TAS traceable author statement

Genes annotated directly (18):
- Cirbp (cold inducible RNA binding protein): enables, IDA PMID:17967451
- Cyfip1 (cytoplasmic FMR1 interacting protein 1): enables, IDA PMID:18805096
- Dapl1 (death associated protein-like 1): enables, ISS
- Eif4ebp1: enables, TAS PMID:7629182; ISS; IBA; ISO
- Eif4ebp2: enables, IMP PMID:16237163; IMP PMID:20347422; IMP PMID:23172145; ISS; 3 more
- Eif4ebp3: enables, IBA
- Fmr1 (fragile X messenger ribonucleoprotein 1): enables, IDA PMID:11376146; IEA; ISO
- Ifrd2 (interferon-related developmental regulator 2): enables, ISS; IEA; ISO
- Ireb2 (iron responsive element binding protein 2): enables, TAS PMID:11175792
- Nanos1 (nanos C2HC-type zinc finger 1): enables, ISS
- Paip2 (polyadenylate-binding protein-interacting protein 2): enables, IBA; IEA; ISO
- Paip2b (poly(A) binding protein interacting protein 2B): enables, IBA
- Patl1 (protein associated with topoisomerase II homolog 1 (yeast)): enables, ISO PMID:20826699
- Patl2 (protein associated with topoisomerase II homolog 2 (yeast)): enables, ISO PMID:20826699
- Samd4 (sterile alpha motif domain containing 4): enables, IEA; ISO
- Samd4b (sterile alpha motif domain containing 4B): enables, IEA
- Serbp1 (serpine1 mRNA binding protein 1): enables, IDA PMID:34815424; ISS; IEA; ISO
- Trim71 (tripartite motif-containing 71): enables, IEA; ISO

Further genes annotated to more specific terms (17):
- Aco1 (aconitase 1)
- Bc1 (brain cytoplasmic RNA 1)
- Cpeb1 (cytoplasmic polyadenylation element binding protein 1)
- Cpeb2 (cytoplasmic polyadenylation element binding protein 2)
- Cpeb3 (cytoplasmic polyadenylation element binding protein 3)
- Cpeb4 (cytoplasmic polyadenylation element binding protein 4)
- Dhfr (dihydrofolate reductase)
- Gigyf2 (GRB10 interacting GYF protein 2)
- Pura (purine rich element binding protein A)
- Purb (purine rich element binding protein B)
- Rara (retinoic acid receptor, alpha)
- Shmt1 (serine hydroxymethyltransferase 1 (soluble))
- Tyms (thymidylate synthase)
- Zfp36 (zinc finger protein 36)
- Zfp36l1 (zinc finger protein 36, C3H type-like 1)
- Zfp36l2 (zinc finger protein 36, C3H type-like 2)
- Zfp36l3 (zinc finger protein 36, C3H type-like 3)

GO term: translation repressor activity
Antagonizes ribosome-mediated translation of mRNA into a polypeptide.
Identifier: GO:0030371
Parent terms: is a translation regulator activity
Child terms with annotated genes: mRNA regulatory element binding translation repressor activity (19); translation repressor activity, non-nucleic acid binding (1)
